# ZNF621 (zinc finger protein 621)

Organism: Homo sapiens
Source: ChEA3 tissue library, cervix
Content: genes co-expressed with the factor in samples of this tissue

Co-expressed genes (300):
ZBTB37 FNBP4 TRAF5 NR2C2 ZNF623 CREBZF DDX17 DGKE NKTR NHLRC2 TUT4 UBE2G2 RBM12B MON2 MAT2A S100PBP OTUD3 AHSA2P SLC25A36 WDR11 GOLGA8B SCO1 KNTC1 ZNF207 PTCD3
RP11-619A10.1 MDM4 MPHOSPH9 MRPS25 TTC14 RGPD8 AC064850.4 OR7E162P CCT6A3P RP11-30L15.4 CCNL2 CCDC66 RBM5 ALG10B OGT HERC2P9 SCML1 HERC2P2 CELF1 CEP95 CCDC144BP ZNF451 TRIM66 ANAPC5 CEP295
SETD6 SREK1 ATM TAF1D RCOR3 HPS4 SCAI ZNF714 NAA25 PARP6 SLC25A27 SLC2A11 ATR ZYG11A SLC4A7 HNRNPH1 AL354822.1 NUDT13 WDR27 TIA1 PRP4K ARL17A ENOSF1 KCTD9P1 LRRC37A2
HSPA8P19 MBTD1 SHPRH SUGP2 BIRC6 EFHC1 TARBP1 RNPC3 REV1 PTPN4 WDFY2 RBM39 SNX18P1Y ZNF195 CPSF6 ZKSCAN8 AC024560.3 USP34 PRPF39 ECHDC2 RBM6 GOLGA2P5 PTCD2 ATAD5 PCNX1
MRE11 NEU3 SRSF2 RP11-1070B7.3 DDHD1 UBN2 ZNF248 ACKR4 ABI2 LUC7L3 SLC11A2 PRTG POTEF SPIN3 CCDC14 TSEN2 LUC7L TTF2 SRSF10 GEN1 MLH3 RP1-315G1.1 DMXL1 EXOG HERC2P3
EFCAB13 PAXBP1 RP11-631M21.7 RP11-123N4.4 CLHC1 ZDBF2 BRWD1 ZBED5 PMS1 CCNT2 POLQ ZNF37BP TAS2R4 EPM2AIP1 ZFC3H1 TCERG1 HIF1AN METTL8 NUFIP2 RIMKLB FBXO9 YTHDC2 ZNF460 PEX1 SLC7A6
PFN1P2 TAS2R15P ACAD11 SLC25A16 TAS2R3 AC011330.5 MSH5 GK5 ZNF655 POTEI TMEM44 SENP6 ZNF37A FAM219B WDR33 GGNBP2 BTAF1 VPS13C IRGQ NCBP3 WDR35 PRR14L AC024937.6 DNAJC10 TAS2R14
NR2C1 ARGFXP2 REV3L TRPM7 CDRT4 FRA10AC1 MTX3 HNRNPU SETD2 RP11-475E11.2 ZNF121 FANCD2 ZGRF1 RP4-728D4.3 VPS13A XPO5 RBSN N4BP2L2 CEP152 U2SURP OGA DDX5 EWSR1 IQCB1 METTL3
TCTN1 ASB9P1 WSB1 CSPP1 PDP2 RP11-474D14.2 CPLANE1 AGO3 CDCA7 ZNF587 SMYD4 ALPK2 ZNF507 SLC5A3 THOC1 PRPF38B MDN1 SRSF11 CLDN20 CCAR1 FAM227A PHLPP2 PHB1P9 ENTPD4 ZNF780A
TTC19 CAPN7 PDE8A PDE7A DGKH FAM76B C2CD5 TUBE1 ANKRD36 CH17-258A22.4 FAN1 PAN2 RIF1 ARGLU1 DDX39B ZNF300 WASH5P ETNK1 SMCHD1 SLC38A2 LETMD1 PJVK SNX18P25 PDE10A ADAT2
PUS7L FAM156A RBM26 TLL1 UBR5 NF1 MARCHF6 RP11-674I16.2 ZNF445 ZNF587B PTAR1 HECTD2 ZC3H11A FBXO22 ANAPC1 EIF4A2 SLC22A5 ARID2 PRKDC CCDC93 PNPLA3 HELLS RP11-107K17.2 ZDHHC23 PSMG4
NSUN5P1 RP3-408N23.4 CHD9 PCF11 SLC16A4 SEC31B KHDC4 ANGEL2 CCDC57 ZNF562 RP11-114F3.5 RNF169 ERCC3 WDR19 DENND11 RBM28 UPF3A VPS26BP1 FOXL2NB PPP1R9A SPG11 MYO19 SYT17 TAS2R31 CLASP2
